SOCS6 (Homo sapiens): relations recorded in curated interaction databases

SOCS6 interacts with ACACA (BioGRID) [PMID 26186194]; ACTR3 (BioGRID) [PMID 28883622]; ACVR1 (BIND) [PMID 15761153]; AFDN (BioGRID) [PMID 28883622]; AFG3L2 (BioGRID) [PMID 28883622]; AIRIM (IntAct/BioGRID) [PMID 32296183]; AMBRA1 (BioGRID) [PMID 28883622]; AMOT (IntAct/BioGRID) [PMID 23414517]; AP2M1 (BioGRID) [PMID 28883622]; API5 (IntAct/BioGRID) [PMID 28883622, 30021884]; APPL1 (IntAct/BioGRID) [PMID 25814554]; AR (IntAct/BioGRID) [PMID 24728074]; ARAF (BioGRID) [PMID 28883622]; ARIH2 (IntAct/BioGRID) [PMID 26186194, 28514442, 33961781]; ATXN10 (BioGRID) [PMID 28883622]; BMPR1B (BIND/HPRD) [PMID 15761153]; CDC23 (BioGRID) [PMID 28883622]; CDC7 (BioGRID) [PMID 28883622]; CDK5RAP2 (BioGRID) [PMID 26186194]; CENPE (BioGRID) [PMID 28883622]; CLNK (IntAct/BioGRID) [PMID 25814554]; CRK (IntAct/BioGRID) [PMID 25814554]; CUL5 (IntAct/BioGRID) [PMID 21030588, 21145461, 26186194, 28514442, 28883622, 31253590 and 1 more]; DAB1 (BioGRID) [PMID 24210661]; DCUN1D1 (IntAct/BioGRID) [PMID 21145461].
SOCS6 interacts with DCUN1D5 (BioGRID) [PMID 28883622]; DIS3 (BioGRID) [PMID 28883622]; DLD (BioGRID) [PMID 28883622]; DNAJA3 (BioGRID) [PMID 28883622]; DNAJC11 (BioGRID) [PMID 28883622]; DST (BioGRID) [PMID 28883622]; ECI2 (BioGRID) [PMID 28883622]; EFEMP1 (BioGRID) [PMID 21988832]; EGFR (IntAct/BioGRID) [PMID 22973453, 24658140, 25402006, 31980649]; ELOB (BioGRID) [PMID 12052866, 21030588, 28883622, 31253590, 33961781]; ELOC (IntAct/BioGRID) [PMID 12052866, 21030588, 26186194, 28514442, 28883622]; EPHA2 (BioGRID) [PMID 28883622]; ERBB2 (BioGRID) [PMID 22973453]; ERBB3 (BioGRID) [PMID 22973453]; ERBB4 (BioGRID) [PMID 22973453]; ERN1 (IntAct) [PMID 32814053]; FAM83H (BioGRID) [PMID 26186194]; FANCI (BioGRID) [PMID 28883622]; FBXO11 (IntAct/BioGRID) [PMID 26186194, 28514442, 33961781]; FBXO21 (BioGRID) [PMID 28883622]; FGFR3 (IntAct) [PMID 32814053]; FKBP1A (IntAct) [PMID 32814053]; FLT3 (IntAct) [PMID 28086240]; FRS3 (IntAct/BioGRID) [PMID 25814554]; GAB1 (IntAct/BioGRID) [PMID 24728074].
SOCS6 interacts with GFPT1 (BioGRID) [PMID 28883622]; GNAS (BioGRID) [PMID 28883622]; GSN (IntAct) [PMID 32814053]; HAX1 (BioGRID) [PMID 28883622]; HIGD1A (BioGRID) [PMID 28883622]; HSP90AA1 (BioGRID) [PMID 22939624]; HSP90AB1 (IntAct) [PMID 22939624]; HSPA2 (IntAct) [PMID 32814053]; IARS2 (BioGRID) [PMID 28883622]; INSR (BIND/BioGRID/HPRD) [PMID 11342531]; IRS4 (BioGRID/HPRD) [PMID 12052866, 28883622]; KDM1A (IntAct/BioGRID) [PMID 23455924, 28883622]; KIAA0232 (IntAct/BioGRID) [PMID 26186194, 28514442]; KIT (IntAct/BioGRID/HPRD) [PMID 14707129, 21030588, 24728074, 33712005]; KTN1 (BioGRID) [PMID 28883622]; LAS1L (BioGRID) [PMID 28883622]; LNX1 (IntAct/BioGRID) [PMID 25814554]; LPCAT1 (BioGRID) [PMID 28883622]; MADD (BioGRID) [PMID 26186194]; MAIP1 (BioGRID) [PMID 28883622]; MASTL (BioGRID) [PMID 28883622]; ME2 (BioGRID) [PMID 28883622]; MET (IntAct/BioGRID) [PMID 24728074]; MRRF (BioGRID) [PMID 33961781]; NDUFA4 (BioGRID) [PMID 28883622].
SOCS6 interacts with NMT1 (BioGRID) [PMID 28883622]; NUCB1 (BioGRID) [PMID 28883622]; PDHB (BioGRID) [PMID 28883622]; PDLIM5 (BioGRID) [PMID 28883622]; PFDN4 (BioGRID) [PMID 28883622]; PGAM5 (BioGRID) [PMID 28883622]; PIK3R1 (BioGRID/HPRD) [PMID 12052866, 16643902]; PIK3R2 (BioGRID/HPRD) [PMID 12052866]; PIK3R3 (IntAct/BioGRID) [PMID 25814554, 26186194, 33961781]; PLEC (IntAct/BioGRID) [PMID 26186194, 28514442]; PNN (BioGRID) [PMID 28883622]; POLA1 (BioGRID) [PMID 26186194]; POLR2A (BioGRID) [PMID 28883622]; POLR2H (BioGRID) [PMID 28883622]; PPA2 (BioGRID) [PMID 28883622]; PRKN (IntAct) [PMID 32814053]; RAB1A (BioGRID) [PMID 28883622]; RANGAP1 (BioGRID) [PMID 28883622]; RBCK1 (HPRD) [PMID 16643902]; RCOR1 (BioGRID) [PMID 28883622]; RCOR3 (BioGRID) [PMID 28883622]; RELA (BioGRID) [PMID 21988832]; RNF7 (BioGRID) [PMID 33961781]; SARS1 (IntAct) [PMID 32814053]; SAV1 (IntAct/BioGRID) [PMID 26186194, 28514442, 33961781].
SOCS6 interacts with SCAMP1 (BioGRID) [PMID 28883622]; SCAMP3 (BioGRID) [PMID 28883622]; SDF4 (BioGRID) [PMID 28883622]; SLC25A10 (BioGRID) [PMID 28883622]; SLC25A11 (BioGRID) [PMID 28883622]; SMURF2 (BIND/HPRD) [PMID 15761153]; SP1 (BioGRID) [PMID 28883622]; SSR4 (BioGRID) [PMID 28883622]; SUGT1 (BioGRID) [PMID 28883622]; TAF15 (BioGRID) [PMID 28883622]; TARDBP (IntAct) [PMID 32814053]; TES (BioGRID) [PMID 28883622]; TGFBR1 (BIND) [PMID 15761153]; TIMM13 (BioGRID) [PMID 28883622]; TIMM50 (BioGRID) [PMID 28883622]; TNPO1 (BioGRID) [PMID 28883622]; TTLL12 (BioGRID) [PMID 28883622]; TUBA1A (BioGRID/HPRD) [PMID 12052866]; TUBB4B (BioGRID/HPRD) [PMID 12052866]; TUBD1 (BioGRID) [PMID 12052866]; TUBGCP2 (BioGRID) [PMID 28883622]; TXK (IntAct/BioGRID) [PMID 32296183]; UBE2D2 (BioGRID) [PMID 21030588]; UBE2I (BioGRID) [PMID 21988832]; UBQLN1 (IntAct/BioGRID) [PMID 28883622, 32814053].
SOCS6 interacts with USP1 (BioGRID) [PMID 26186194, 33961781]; WDR20 (BioGRID) [PMID 28883622]; WDR48 (BioGRID) [PMID 28883622]; WDR89 (BioGRID) [PMID 21988832]; WDTC1 (BioGRID) [PMID 28883622, 33961781]; YAP1 (IntAct) [PMID 25180228]; YWHAG (BioGRID) [PMID 28883622]; YWHAH (BioGRID) [PMID 28883622]; YWHAQ (BioGRID) [PMID 28883622]; ZMIZ2 (BioGRID) [PMID 21988832].